Disease: progressive familial heart block type IA
Species: Mus musculus
Database: Alliance of Genome Resources disease annotations
Description: A progressive familial heart block characterized by autosomal dominant inheritance of cardiac bundle branch disorder that may progress to complete heart block that has material basis in mutation in the SCN5A gene on chromosome 3p21.
Identifier: DOID:0111074
Synonyms: PCCD; PFHB1A; PFHBIA; PROGRESSIVE FAMILIAL HEART BLOCK, TYPE 1A
Parent terms: is a autosomal dominant disease; is a Bundle-Branch Block; is a Progressive Familial Heart Block Type I
Evidence codes: IEA electronic annotation; TAS traceable author statement

Associated genes (1):
- Scn5a (sodium channel, voltage-gated, type V, alpha): implicated, TAS (Scn5a<tm1Agrc>) PMID:11972032; TAS (Scn5a<tm1Agrc>) PMID:15809371 | implicated via orthology, IEA based on SCN5A (Hsa)
